GO term: ribosomal small subunit biogenesis
Species: Candida albicans SC5314
Database: Gene Ontology annotations
Description: A cellular process that results in the biosynthesis of constituent macromolecules, assembly, and arrangement of constituent parts of a small ribosomal subunit; includes transport to the sites of protein synthesis.
Identifier: GO:0042274
Synonyms: ribosomal small subunit biogenesis and assembly
Parent terms: is a ribonucleoprotein complex biogenesis; part of ribosome biogenesis
Child terms with annotated genes: ribosomal small subunit assembly (7); maturation of SSU-rRNA (47)
Aspect: biological process
Evidence codes: IBA biological aspect of ancestor; IEA electronic annotation; IGI genetic interaction; ISS sequence or structural similarity

Genes annotated directly (4):
- CAALFM_C504840CA (uncharacterized protein): acts upstream of or within, IEA
- HAS1 (ATP-dependent RNA helicase): acts upstream of or within, IGI with SGD:S000004903 PMID:15049817; ISS PMID:15049817
- RPS21B (40S ribosomal protein eS21): acts upstream of or within, IEA
- YST1 (40S ribosomal protein uS2): acts upstream of or within, IEA

Genes annotated directly: involved in, IBA (9):
CAALFM_C208180CA, CAALFM_CR00460CA, CAALFM_CR04140WA, LTV1, NOP6, RPS12, RPS7A, RPS9B, SGD1

Further genes annotated to more specific terms (49):
PWP2, BUD22, TSR1, RRS1, RPS14B, CAALFM_C114080WA, NOP14, CAALFM_C502070CA, ENP2, CAALFM_C302840WA, RPS16A, CAALFM_C208840WA, DSE1, SOF1, UTP5, RCL1, CAALFM_C202710CA, CAALFM_CR10470CA, RPS28B, TSR2, BMS1, SNU13, UTP13, CAALFM_C109710CA, CAALFM_C504910WA,
RIO2, DIP2, RPP1, CAALFM_CR03200CA, CAALFM_C104040CA, CAALFM_C702930CA, CAALFM_CR07030CA, CAALFM_CR06840WA, SAS10, CAALFM_C302350WA, CAALFM_C110950CA, RPS19A, CAALFM_C405650WA, HBR3, CAALFM_C110880WA, LSM6, CAALFM_C203000CA, RPS13, CAALFM_CR04240CA, CAALFM_C200410CA, WAL1, CHR1, CAALFM_C306370CA, UTP4
